Term: mesangial cell
Species: Rattus norvegicus
Database: TISSUES (Jensen lab), knowledge channel; confidence from 1 to 5
Description: Cell found within the glomerular lobules of mammalian kidney, where they serve as structural supports, may regulate blood flow, are phagocytic, and may act as accessory cells, presenting antigen in immune responses.
Identifier: BTO:0000853
Parent terms: part of mesangium
Aspect: BrendaTissueOBO

Genes annotated directly (1):
- Septin9 (septin 9): confidence 4, UniProtKB-RC
